Disease: juvenile spinal muscular atrophy
Species: Caenorhabditis elegans
Database: Alliance of Genome Resources disease annotations
Description: A childhood spinal muscular atrophy that has age of onset after 18 months and is characterized by muscle weakness after early childhood and the ability to stand and walk and that has material basis in homozygous or compound heterozygous mutation in the SMN1 gene on chromosome 5q13.
Identifier: DOID:12376
Synonyms: juvenile muscular atrophy; Kugelberg-Welander disease; Kugelberg-Welander syndrome; KWS; SMA3; SMA III
Parent terms: is a childhood spinal muscular atrophy
Evidence codes: IEA electronic annotation

Associated genes (1):
- smn-1 (Tudor domain-containing protein): implicated via orthology, IEA based on SMN1 (Hsa), SMN2 (Hsa), Smn (Dme), Smn1 (Mmu)
